# aceruloplasminemia

Organism: Rattus norvegicus
Source: Alliance of Genome Resources disease annotations
Evidence codes: IEA electronic annotation

An iron metabolism disease that has material basis in a mutation in the ceruloplasmin gene characterized by progressive neurodegeneration of the retina and basal ganglia and diabetes mellitus.

Associated genes (1):
- Cp (ceruloplasmin): implicated via orthology, IEA based on CP (Hsa), Cp (Mmu)

Identifier: DOID:0050711
Synonyms: CP-RELATED CONDITION; DEFICIENCY OF FERROXIDASE; familial apoceruloplasmin deficiency; hereditary hypoceruloplasminemia; NBIA10; neurodegeneration with brain iron accumulation-10
Parent terms: is a autosomal recessive disease; is a neurodegenerative disease; is a iron metabolism disease; is a inherited metabolic disorder
